Relations of Homo sapiens HAO1 in MSigDB transcription factor motif sets, through Pathway Commons

HAO1 has its expression controlled by HNF1A; MEF2A.